regulation of ATP biosynthetic process
Homo sapiens, miEAA, miRPathDB GO Biological process mature

microRNAs (3):
hsa-miR-125a-5p hsa-miR-223-3p hsa-miR-9-3p
